Relations of Homo sapiens UBA6 in curated interaction databases, through Pathway Commons

UBA6 interacts with AHCY (BioGRID) [PMID 35831314]; AHCYL1 (BioGRID) [PMID 22863883]; AIPL1 (BioGRID) [PMID 22347407]; ALDH3B1 (IntAct/BioGRID) [PMID 28514442, 33961781]; ANKRD39 (BioGRID) [PMID 33961781]; ANLN (BioGRID) [PMID 33961781]; ARHGAP25 (IntAct/BioGRID) [PMID 26186194, 28514442, 33961781]; ARHGAP35 (BioGRID) [PMID 35831314]; ATG7 (BioGRID) [PMID 26344197]; ATP6V1G2 (BioGRID) [PMID 33961781]; BIRC3 (BioGRID) [PMID 30948266]; BIRC6 (BioGRID) [PMID 31692446]; BRD4 (BioGRID) [PMID 32416067]; CAPN6 (IntAct/BioGRID) [PMID 28514442, 33961781]; CAPZA1 (BioGRID) [PMID 35831314]; CAPZA2 (BioGRID) [PMID 35831314]; CCDC8 (BioGRID) [PMID 24711643]; CCNF (BioGRID) [PMID 36114006]; CCR1 (BioGRID) [PMID 33961781]; CETN2 (BioGRID) [PMID 35831314]; CFTR (IntAct) [PMID 36012204]; CLUAP1 (BioGRID) [PMID 33961781]; CLUH (BioGRID) [PMID 26344197]; COA7 (BioGRID) [PMID 35831314]; CTPS1 (BioGRID) [PMID 22863883, 26344197].
UBA6 interacts with CZIB (BioGRID) [PMID 26344197]; DIAPH1 (BioGRID) [PMID 26344197]; DLST (BioGRID) [PMID 35831314]; DNAJA2 (BioGRID) [PMID 33957083]; DYNLT1 (BioGRID) [PMID 26344197, 35831314]; EHD1 (BioGRID) [PMID 22863883]; EIF4A3 (IntAct/BioGRID) [PMID 26496610]; EIF5A (BioGRID) [PMID 35831314]; ELAVL1 (BioGRID) [PMID 19322201]; ENOPH1 (BioGRID) [PMID 26344197]; EXOC6B (BioGRID) [PMID 35831314]; EXOC8 (BioGRID) [PMID 35831314]; FAM114A2 (BioGRID) [PMID 35831314]; FAM81B (BioGRID) [PMID 33961781]; FKBP9 (BioGRID) [PMID 22863883]; FMR1 (IntAct/BioGRID) [PMID 26496610]; FXR1 (IntAct/BioGRID) [PMID 26496610]; FYTTD1 (IntAct/BioGRID) [PMID 26186194, 28514442, 33961781]; GFRA1 (BioGRID) [PMID 35831314]; GNPDA1 (BioGRID) [PMID 22863883]; GTF2E2 (IntAct/BioGRID) [PMID 28514442]; H2AZ2 (BioGRID) [PMID 22863883]; HDLBP (BioGRID) [PMID 22939629, 26344197]; HELLS (BioGRID) [PMID 31417184]; HERC5 (BioGRID) [PMID 35671810].
UBA6 interacts with HEXA (BioGRID) [PMID 22863883]; HMBOX1 (IntAct/BioGRID) [PMID 25416956]; HNRNPL (BioGRID) [PMID 28611215]; HSPA1A (BioGRID) [PMID 32687490]; HSPA1B (BioGRID) [PMID 32687490]; HSPA4L (BioGRID) [PMID 35831314]; HSPA7 (BioGRID) [PMID 32687490]; IMPDH2 (BioGRID) [PMID 26344197]; ITCH (BioGRID) [PMID 26508657]; JUNB (BioGRID) [PMID 31575873]; KIF14 (BioGRID) [PMID 31586073]; KIF3A (BioGRID) [PMID 33961781]; LIMD1 (BioGRID) [PMID 22863883]; LINC01587 (BioGRID) [PMID 28514442, 33961781]; LLGL2 (BioGRID) [PMID 35831314]; LMO2 (BioGRID) [PMID 27569286]; LRRK2 (IntAct) [PMID 31046837]; MBD5 (BioGRID) [PMID 26186194]; MRPL42 (BioGRID) [PMID 33961781]; MTRR (BioGRID) [PMID 26344197]; MYLIP (IntAct/BioGRID) [PMID 28514442]; NAA10 (BioGRID) [PMID 35831314]; NAA15 (BioGRID) [PMID 35831314]; NCAN (BioGRID) [PMID 35831314]; NOL3 (BioGRID) [PMID 22863883].
UBA6 interacts with NPEPPS (BioGRID) [PMID 22939629]; NTNG1 (BioGRID) [PMID 33961781]; NTRK1 (BioGRID) [PMID 25921289]; NUBP2 (BioGRID) [PMID 22863883]; NUMA1 (BioGRID) [PMID 35831314]; NUP188 (BioGRID) [PMID 26344197]; NUP93 (BioGRID) [PMID 26344197]; OGFOD1 (BioGRID) [PMID 22863883]; OR5F1 (IntAct/BioGRID) [PMID 26186194, 28514442, 33961781]; OTUB1 (BioGRID) [PMID 30718280]; OXSR1 (BioGRID) [PMID 22863883]; PDCD6IP (BioGRID) [PMID 22863883]; PDHA1 (BioGRID) [PMID 35831314]; PDS5B (BioGRID) [PMID 35831314]; PFKP (BioGRID) [PMID 26344197]; PGGT1B (BioGRID) [PMID 22863883]; PIH1D1 (BioGRID) [PMID 28515276]; PLEKHO1 (IntAct/BioGRID) [PMID 28514442, 33961781]; PPP1R12A (BioGRID) [PMID 35831314]; PRKDC (BioGRID) [PMID 35831314]; PSMA1 (BioGRID) [PMID 35831314]; PSMB6 (BioGRID) [PMID 35831314]; PYGB (BioGRID) [PMID 22863883]; RAB11FIP1 (BioGRID) [PMID 35831314]; RAB2B (IntAct/BioGRID) [PMID 28514442].
UBA6 interacts with RAD23A (BioGRID) [PMID 22863883]; RAD23B (BioGRID) [PMID 22863883]; RIGI (BioGRID) [PMID 32513696]; RPA1 (BioGRID) [PMID 35831314]; RPA2 (BioGRID) [PMID 35831314]; RPA3 (BioGRID) [PMID 35831314]; RPL37 (BioGRID) [PMID 35831314]; RPS20 (BioGRID) [PMID 35831314]; RPS27A (DIP) [PMID 17597759]; SAR1B (BioGRID) [PMID 35271311]; SERBP1 (BioGRID) [PMID 33961781]; SERPINB5 (BioGRID) [PMID 26186194]; SMAD4 (BioGRID) [PMID 31932471]; SMAD9 (IntAct/BioGRID/HPRD) [PMID 15231748]; SMS (BioGRID) [PMID 26344197]; SNF8 (BioGRID) [PMID 26344197]; SNRNP27 (IntAct/BioGRID) [PMID 28514442, 33961781]; SNX6 (BioGRID) [PMID 35831314]; SPANXN4 (BioGRID) [PMID 33961781]; STAU1 (BioGRID) [PMID 30948266]; STRAP (BioGRID) [PMID 26344197]; TRIM67 (BioGRID) [PMID 36215168]; TRNT1 (BioGRID) [PMID 22863883]; TSN (BioGRID) [PMID 22939629]; TWF2 (BioGRID) [PMID 22863883].
UBA6 interacts with UBA1 (DIP) [PMID 17597759]; UBA52 (DIP) [PMID 17597759]; UBB (DIP) [PMID 17597759]; UBC (IntAct/DIP/BioGRID) [PMID 17550899, 17597759, 22427669, 23003343, 27182664]; UBD (BioGRID) [PMID 20975683, 22427669, 25422469]; UBE2D1 (BioGRID) [PMID 17597759]; UBE2D2 (BioGRID) [PMID 17580310, 17597759, 19250909, 28134249, 29643511]; UBE2D3 (BioGRID) [PMID 17597759]; UBE2G2 (BioGRID) [PMID 17597759]; UBE2L3 (BioGRID) [PMID 17597759, 19250909, 29643511]; UBE2L6 (BioGRID) [PMID 19250909, 33961781]; UBE2S (BioGRID) [PMID 17597759]; UBE2T (BioGRID) [PMID 17597759]; UBE2Z (BioGRID) [PMID 17597759, 19250909, 20975683, 22427669, 24528925, 27569286 and 2 more]; UBE4B (BioGRID) [PMID 22939629]; UCHL3 (BioGRID) [PMID 22939629, 26344197]; USP48 (BioGRID) [PMID 22939629, 26344197, 33903120]; VPS26B (BioGRID) [PMID 22939629]; VPS35L (BioGRID) [PMID 35831314]; WWP2 (BioGRID) [PMID 31048545]; XPNPEP1 (BioGRID) [PMID 22863883]; YBX1 (BioGRID) [PMID 35831314].